Gene-disease associations from all sources, text mining included, DisGeNET
Organism: Homo sapiens
Each line gives the genes, then the name.

SPARC -> OSTEOGENESIS IMPERFECTA, TYPE XVII
TENT5A -> OSTEOGENESIS IMPERFECTA, TYPE XVIII
EGR1 -> OSTEOLYTIC BONE LESION
LRP5 -> OSTEOPETROSIS, AUTOSOMAL DOMINANT 1
PLEKHM1 -> OSTEOPETROSIS, AUTOSOMAL DOMINANT 3
SNX10 -> OSTEOPETROSIS, AUTOSOMAL RECESSIVE 8
LRRK1 -> OSTEOSCLEROTIC METAPHYSEAL DYSPLASIA
A2ML1 -> OTITIS MEDIA, SUSCEPTIBILITY TO (finding)
PAX1 -> OTOFACIOCERVICAL SYNDROME 2
FLNA, ACTB -> OTOPALATODIGITAL SYNDROME, TYPE II
OTSC2, STRC, OTSC3 -> OTOSCLEROSIS 1
CD28, TRBV20OR9-2 -> OTOSCLEROSIS 2
OTULIN, TNF -> OTULIN-related autoinflammatory syndrome
BRCA1 -> OVARIAN CANCER, FAMILIAL, SUSCEPTIBILITY TO, 1
BRCA2 -> OVARIAN CANCER, FAMILIAL, SUSCEPTIBILITY TO, 2
PSMC3IP -> OVARIAN DYSGENESIS 3
MCM9 -> OVARIAN DYSGENESIS 4
SOHLH1 -> OVARIAN DYSGENESIS 5
NUP107 -> OVARIAN DYSGENESIS 6
MRPS22 -> OVARIAN DYSGENESIS 7
ESR2 -> OVARIAN DYSGENESIS 8
CENPJ, COPD -> Obesity Hypoventilation Syndrome
ALDH2, IGF1 -> Obesity cardiomyopathy
MC4R -> Obesity due to melanocortin 4 receptor deficiency
CENPJ, POMC, COPD -> Obesity hypoventilation syndrome (OHS)
LEP, FBN1, GRN, SERF1A, SERF1B -> Obesity in animals
NTRK2, AKR1C2 -> Obesity, Hyperphagia, and Developmental Delay
DLX3 -> Obliteration of the calvarial diploe
SMOC2 -> Obliteration of the pulp chamber
CLCN1 -> Obscure African cardiomyopathy
ECT -> Obsessional personality disorder
MMP9, SOAT1, PROK1, MIR346, MIR582 -> Obstetric disorders
HP, ABCB4, ABCB11 -> Obstipation
CLN3 -> Obstruction of colon
CENPJ -> Obstructive apnea
ANG, SPINK1 -> Obstructive chronic pancreatitis
SERPINA1 -> Obstructive emphysema
OSM -> Obstructive sialadenitis
APOE, CLOCK, CENPJ -> Obstructive sleep apnea hypopnea
COL4A5, SLC2A10 -> Obstructive ventilatory defect
